Organism: Homo sapiens
Source: Harmonizome dataset PFOCR Pathway Figure Associations 2023
Set type: pathway

Genes (7):
ATM ATR BRCA1 MDC1 MRE11 RAD50 RNF8

Set: PMC2801237__F5
Proposed revised model of mammalian DNA damage response (Pathway Figure Optical Character Recognition, )
Study: PMC2801237
Link: https://pfocr.wikipathways.org/figures/PMC2801237__F5.html
